SRC human kinase ARCHS4 coexpression
Homo sapiens, Enrichr library ARCHS4 Kinases Coexp

Set type: genes whose expression correlates most with the named gene across public RNA-seq samples
Resource: http://amp.pharm.mssm.edu/archs4

Genes (299):
ABCC1, ABCD1, ABHD12, ABR, ABTB2, ACOD1, ACP2, ACP5, ADAMDEC1, ADAP2, ADORA2A, AGAP3, AHRR, AMPD3, ANPEP, AP1B1, AP5Z1, ARHGAP31, ARHGDIA, ARHGEF10L, ARHGEF11, ATP13A3, B4GALT5, BAX, BCL3,
C1QA, C1QC, C3AR1, C5AR1, CAPG, CCL2, CCL3L3, CCL7, CCR1, CCR5, CCRL2, CD14, CD163, CD163L1, CD274, CD276, CD4, CD40, CD80, CD83, CD86, CDKN1A, CEBPB, CH507-9B2.1, CHMP4B,
CLCN7, CLEC5A, CMKLR1, COL23A1, CORO1B, COXFA4L3, CREG1, CSF1R, CSTB, CTSA, CTSB, CTSD, CTSH, CTSL, CTSZ, CXCL16, CXCL2, CXCL3, CXCL8, CYBB, CYFIP1, CYP27A1, DAGLA, DOT1L, DRAM1,
DSE, DTX2, DUSP5, EHD1, EMILIN2, ENG, EPOP, ETV3L, FAM20C, FCER1G, FCGRT, FERMT3, FLVCR2, FNIP2, FOLR2, FOSL2, FPR3, FTH1, FTL, FUCA1, GAA, GAK, GM2A, GNA12, GPNMB,
GPR132, GPR137B, GPR68, GPR84, GRAMD1A, GRINA, GRN, HCK, HEXB, HLX, HMOX1, ICAM1, IER3, IFI30, IFNGR2, IL10, IL15RA, IL18BP, IL1A, IL1B, IL1RN, IL27, IL4I1, INF2, INSIG1,
IRAK2, IRF5, KCNK13, KCNN4, KCNQ1, KIAA0930, KMO, LACC1, LACTB, LAMP1, LASP1, LGALS9, LGMN, LHFPL2, LILRB1, LILRB2, LILRB4, LILRB5, MAFB, MAFG, MAN2B1, MAP2K3, MAPK13, MAPKAPK2, METRNL,
MGAT1, MGAT4B, MGLL, MMP14, MMP19, MMP9, MNMIP1, MOB3C, MS4A4A, MS4A7, MSC, MYO1E, MYO9B, NECTIN2, NEK6, NFKB1, NFKB2, NFKBIE, NIBAN2, NINJ1, NIPAL4, NPC2, NPL, NR1H3, NUCB1,
OGFR, OLR1, OSCAR, OSGIN1, P2RY6, PDE4A, PDGFB, PDXK, PFKFB3, PGD, PHETA1, PI4K2A, PIK3AP1, PIK3R5, PILRA, PIM3, PLA2G7, PLAUR, PLCB3, PLD3, PLEKHM2, PLEKHO1, PLEKHO2, PLXNB2, PLXND1,
PPARD, PPIF, PPP1R12C, PRKCD, PSAP, PTGS2, PTPN1, PXDC1, RAB20, RAB35, RAB5C, RAB7B, RAPGEF1, RELB, RGL1, RNASE1, RNF19B, RP11-443P15.2, SBNO2, SCAF1, SDF4, SEMA6B, SERPINB2, SGPP2, SIGLEC1,
SIGLEC9, SIRPA, SLAMF7, SLAMF8, SLC15A3, SLC16A3, SLC2A6, SLC31A2, SLC36A1, SLC37A2, SLC39A8, SLC43A2, SLC43A3, SLC49A3, SLC7A11, SLCO2B1, SNX8, SNX9, SOCS3, SOD2, SPHK1, SPI1, SPSB1, SQOR, SRXN1,
STAB1, STK40, STX11, STX4, TBC1D2, TCIRG1, TFE3, THBD, TICAM1, TLNRD1, TLR2, TMEM127, TMEM150B, TMEM51, TNF, TNFAIP2, TNFAIP6, TNFRSF14, TNFRSF1B, TNIP1, TNIP3, TNS3, TOM1, TOR4A, TPP1,
TPRA1, TRAF1, TRAF3, TREM2, TRIP10, TRPM2, TSPAN33, TSPAN4, TTYH3, TYMP, TYROBP, UBE2Z, UNC93B1, USF2, USP12, VAC14, VASP, VMO1, VPS37C, VSIG4, ZC3H12A, ZDHHC5, ZMYND15, ZNF710
